Organism: Rattus norvegicus
Source: Alliance of Genome Resources disease annotations
Evidence codes: IAGP association of genotype and phenotype; IDA direct assay; IEA electronic annotation; IEP expression pattern; IMP mutant phenotype

Associated genes (74):
- Ntrk2 (neurotrophic receptor tyrosine kinase 2): implicated, IMP PMID:18990365; IMP PMID:27488635; IMP PMID:31417375
- Rabep2 (rabaptin, RAB GTPase binding effector protein 2): marker, IEP PMID:9789813
- Prl7a4 (prolactin family 7, subfamily A, member 4): marker via orthology, IEA based on PRL (Hsa)
- Ngf (nerve growth factor): marker via orthology, IEA based on NGF (Hsa)
- Nr3c1 (nuclear receptor subfamily 3, group C, member 1): marker, IEP PMID:12892653
- Ankk1 (ankyrin repeat and kinase domain containing 1): implicated via orthology, IEA based on ANKK1 (Hsa)
- Creb1 (cAMP responsive element binding protein 1): marker, IEP PMID:27664298 | implicated, IDA PMID:23665060; IDA PMID:25522720 | implicated via orthology, IEA based on CREB1 (Hsa)
- Tenm3 (teneurin transmembrane protein 3): implicated via orthology, IEA based on TENM3 (Hsa)
- Htr2a (5-hydroxytryptamine receptor 2A): implicated, IMP PMID:15849375; IMP PMID:23336050 | implicated via orthology, IEA based on HTR2A (Hsa)
- Grm5 (glutamate metabotropic receptor 5): implicated via orthology, IEA based on GRM5 (Hsa) | implicated, IDA PMID:19100966; IDA PMID:21319882
- Klhl5 (kelch-like family member 5): implicated via orthology, IEA based on KLHL5 (Hsa)
- Cnr2 (cannabinoid receptor 2): implicated, IMP PMID:22325096
- Per2 (period circadian regulator 2): implicated via orthology, IEA based on PER2 (Hsa)
- Htr3a (5-hydroxytryptamine receptor 3A): implicated via orthology, IEA based on HTR3A (Hsa)
- Pdyn (prodynorphin): implicated via orthology, IEA based on PDYN (Hsa)
- Fos (Fos proto-oncogene, AP-1 transcription factor subunit): marker, IEP PMID:18310906; IEP PMID:18488248; IEP PMID:26674058; 2 more
- Homer1 (homer scaffold protein 1): implicated via orthology, IEA based on HOMER1 (Hsa) | implicated, IDA PMID:24118426
- Slc1a2 (solute carrier family 1 member 2): implicated, IMP PMID:23985782 | marker, IEP PMID:31100299
- Chrna3 (cholinergic receptor nicotinic alpha 3 subunit): implicated via orthology, IEA based on CHRNA3 (Hsa)
- Prl3b1 (prolactin family 3, subfamily B, member 1): marker via orthology, IEA based on PRL (Hsa)
- Prmt6 (protein arginine methyltransferase 6): marker via orthology, IEA based on PRMT6 (Hsa)
- Grin2b (glutamate ionotropic receptor NMDA type subunit 2B): marker, IEP PMID:34965406
- Prl7a3 (prolactin family 7, subfamily A, member 3): marker via orthology, IEA based on PRL (Hsa)
- Gria2 (glutamate ionotropic receptor AMPA type subunit 2): implicated, IMP PMID:20555310
- Mapk1 (mitogen activated protein kinase 1): implicated, IDA PMID:23665060
- Avp (arginine vasopressin): marker, IEP PMID:19596360
- Tacr3 (tachykinin receptor 3): implicated via orthology, IEA based on TACR3 (Hsa)
- Htr2c (5-hydroxytryptamine receptor 2C): implicated, IMP PMID:23336050
- Oprk1 (opioid receptor, kappa 1): implicated via orthology, IEA based on OPRK1 (Hsa)
- Cnr1 (cannabinoid receptor 1): implicated, IMP PMID:22325096 | marker, IEP PMID:34965406
- Comt (catechol-O-methyltransferase): implicated via orthology, IEA based on COMT (Hsa)
- Chrnb3 (cholinergic receptor nicotinic beta 3 subunit): implicated via orthology, IEA based on CHRNB3 (Hsa)
- Prl8a7 (prolactin family 8, subfamily A, member 7): marker via orthology, IEA based on PRL (Hsa)
- Prl7a1l-ps1 (prolactin family 7, subfamily a, member 1 like, pseudogene): marker via orthology, IEA based on PRL (Hsa)
- Sirt2 (sirtuin 2): marker, IEP PMID:27664298
- Ccser1 (coiled-coil serine-rich protein 1): implicated via orthology, IEA based on CCSER1 (Hsa)
- Mgll (monoglyceride lipase): marker, IEP PMID:34965406
- Oprm1 (opioid receptor, mu 1): marker via orthology, IEA based on OPRM1 (Hsa)
- Prl2c1 (prolactin family 2, subfamily C, member 1): marker via orthology, IEA based on PRL (Hsa)
- Homer2 (homer scaffold protein 2): implicated, IMP PMID:24118426
- Nsf (N-ethylmaleimide sensitive factor, vesicle fusing ATPase): implicated via orthology, IEA based on NSF (Hsa)
- Oprd1 (opioid receptor, delta 1): implicated via orthology, IEA based on OPRD1 (Hsa)
- Prl2b1 (prolactin family 2, subfamily B, member 1): marker via orthology, IEA based on PRL (Hsa)
- Tph2 (tryptophan hydroxylase 2): implicated via orthology, IEA based on TPH2 (Hsa)
- Camk4 (calcium/calmodulin-dependent protein kinase IV): implicated via orthology, IEA based on CAMK4 (Hsa)
- Faah (fatty acid amide hydrolase): marker, IEP PMID:34965406
- Gria1 (glutamate ionotropic receptor AMPA type subunit 1): marker, IEP PMID:16207873; IEP PMID:16794574; IEP PMID:17439498; 5 more | implicated, IMP PMID:21613507; IMP PMID:18430032
- Manea (mannosidase, endo-alpha): implicated via orthology, IEA based on MANEA (Hsa)
- Dagla (diacylglycerol lipase, alpha): marker, IEP PMID:34965406
- Bdnf (brain-derived neurotrophic factor): implicated via orthology, IEA based on BDNF (Hsa) | implicated, IMP PMID:18990365
- Sirt1 (sirtuin 1): marker, IEP PMID:27664298
- Prl3d4 (prolactin family 3, subfamily D, member 4): marker via orthology, IEA based on PRL (Hsa)
- Smarca4 (SWI/SNF related BAF chromatin remodeling complex subunit ATPase 4): implicated, IMP PMID:27422367
- Gabra2 (gamma-aminobutyric acid type A receptor subunit alpha 2): marker, IEP PMID:34965406
- Fosb (FosB proto-oncogene, AP-1 transcription factor subunit): marker, IEP PMID:22403532; IEP PMID:23665060; IEP PMID:20633205; 2 more
- Npy2r (neuropeptide Y receptor Y2): implicated via orthology, IEA based on NPY2R (Hsa)
- Drd2 (dopamine receptor D2): implicated via orthology, IEA based on DRD2 (Hsa) | implicated, IMP PMID:29454035
- Lrrc7 (leucine rich repeat containing 7): implicated via orthology, IEA based on LRRC7 (Hsa)
- Trpv1 (transient receptor potential cation channel, subfamily V, member 1): implicated, IMP PMID:22325096
- Oprl1 (opioid related nociceptin receptor 1): implicated, IAGP PMID:27562376; IAGP (Oprl1<m1Hubr>) PMID:27562376
- Ppbp (pro-platelet basic protein): marker via orthology, IEA based on PPBP (Hsa)
- Prl (prolactin): marker via orthology, IEA based on PRL (Hsa)
- Prl8a5 (prolactin family 8, subfamily A, member 5): marker via orthology, IEA based on PRL (Hsa)
- Gabbr1 (gamma-aminobutyric acid type B receptor subunit 1): implicated via orthology, IEA based on GABBR1 (Hsa)
- Napepld (N-acyl phosphatidylethanolamine phospholipase D): marker, IEP PMID:34965406
- Prl2a1 (prolactin family 2, subfamily A, member 1): marker via orthology, IEA based on PRL (Hsa)
- Mapk3 (mitogen activated protein kinase 3): implicated, IDA PMID:23665060
- Prl7c1 (prolactin family 7, subfamily c, member 1): marker via orthology, IEA based on PRL (Hsa)
- Gstp1 (glutathione S-transferase pi 1): implicated via orthology, IEA based on GSTP1 (Hsa)
- Smad3 (SMAD family member 3): implicated, IMP PMID:26030849; IMP PMID:27422367
- Acvr2a (activin A receptor type 2A): implicated, IMP PMID:26030849
- Egr1 (early growth response 1): marker, IEP PMID:26674058
- Srcin1 (SRC kinase signaling inhibitor 1): implicated, IMP PMID:27506785
- Gabrd (gamma-aminobutyric acid type A receptor subunit delta): marker, IEP PMID:34965406

Disease: cocaine dependence
A drug dependence that is a psychological dependency on the regular use of cocaine.
Identifier: DOID:9975
Synonyms: cocaine addiction; cocaine dependences
Parent terms: is a Cocaine-Related Disorders; is a drug dependence
